Organism: Mus musculus
Source: miEAA, GO Annotations indirect mature

microRNAs (26):
mmu-miR-10a-5p mmu-miR-10b-5p mmu-miR-1192 mmu-miR-1195 mmu-miR-129-5p mmu-miR-136-5p mmu-miR-1958 mmu-miR-3082-5p mmu-miR-3089-5p mmu-miR-339-5p mmu-miR-362-5p mmu-miR-369-3p mmu-miR-374c-5p mmu-miR-3971 mmu-miR-431-5p mmu-miR-494-3p mmu-miR-495-3p mmu-miR-501-5p mmu-miR-511-5p mmu-miR-665-3p mmu-miR-669e-5p mmu-miR-706 mmu-miR-712-5p mmu-miR-804 mmu-miR-877-5p
mmu-miR-9-5p

microRNA set: fatty acid alpha-oxidation (GO:0001561)
